Organism: Homo sapiens
Source: KEA3, PIPs library
Content: binding partners predicted by PIPs

Interacting proteins (6):
MAP2K2, PARD6G, PRKCZ, PARD6A, TUBA1B, PRKCI

Kinase: MARK4 (microtubule affinity regulating kinase 4)
